Compound: PD231439
Species: Homo sapiens
Database: Probes & Drugs

Targets (17):
- AMPC: biochemical pActivity 4.3
- FBXO3 (F-box protein 3): biochemical pActivity 5.45
- FTL (ferritin light chain): biochemical pActivity 4.55
- FFP: biochemical pActivity 5.7
- KDM4E (lysine demethylase 4E): biochemical pActivity 4.45
- HSD17B10 (hydroxysteroid 17-beta dehydrogenase 10): biochemical pActivity 5.65
- MAPT (microtubule associated protein tau): biochemical pActivity 4.45
- RORC (RAR related orphan receptor C): biochemical pActivity 4.8
- ALOX12 (arachidonate 12-lipoxygenase, 12S type): biochemical pActivity 4.8
- ALOX15 (arachidonate 15-lipoxygenase): biochemical pActivity 5.6
- KMT2A (lysine methyltransferase 2A): biochemical pActivity 4.55
- POLB (DNA polymerase beta): biochemical pActivity 4.4
- MEN1 (menin 1): biochemical pActivity 4.55
- HPGD (15-hydroxyprostaglandin dehydrogenase): biochemical pActivity 5.1
- ALDH1A1 (aldehyde dehydrogenase 1 family member A1): biochemical pActivity 5.0
- TGR: biochemical pActivity 4.45
- CASP7 (caspase 7): biochemical pActivity 4.7
